Regulator: KAT7 (lysine acetyltransferase 7)
Species: Homo sapiens
Database: RegNetwork

Targets (29):
CAAP1 ATN1 PPID NINL DDX11 SAT1 CBX8 ING4 SNAPIN KATNBL1 DVL3 SEPTIN5 HOOK2 WDR33 RPS10 CDK11B POLB MCM2 CEP70 VIM ORC1 RGL2 BARD1 ZNF165 PACSIN1
CEP126 KCTD13 AR CALCOCO2
